Organism: Drosophila melanogaster
Source: Gene Ontology annotations
Aspect: biological process
Evidence codes: IMP mutant phenotype

Genes annotated directly (7):
- abd-A (abdominal A): involved in, IMP PMID:20056681
- Antp (Antennapedia): involved in, IMP PMID:20056681
- jeb (jelly belly): involved in, IMP PMID:14523446
- kn (knot): involved in, IMP PMID:22200594
- numb (numb): involved in, IMP PMID:16139215
- pcs (parcas): involved in, IMP PMID:16987509
- Ubx (Ultrabithorax): involved in, IMP PMID:20056681

GO term: muscle cell fate specification
The process in which a cell becomes capable of differentiating autonomously into a muscle cell in an environment that is neutral with respect to the developmental pathway; upon specification, the cell fate can be reversed.
Identifier: GO:0042694
Parent terms: is a cell fate specification; part of muscle cell fate commitment
